# DNA damage response

Organism: Pseudomonas aeruginosa PAO1
Source: Gene Ontology annotations
Aspect: biological process
Evidence codes: IBA biological aspect of ancestor; IDA direct assay; IEA electronic annotation

Any process that results in a change in state or activity of a cell (in terms of movement, secretion, enzyme production, gene expression, etc.) as a result of a stimulus indicating damage to its DNA from environmental insults or errors during metabolism.

Genes annotated directly (7):
- PA0906 (transcriptional regulator): involved in, IDA PMID:26100878
- PA0907 (hypothetical protein): involved in, IDA PMID:26100878
- PA0908 (hypothetical protein): involved in, IDA PMID:26100878
- PA0909 (hypothetical protein): involved in, IDA PMID:26100878
- PA0910 (hypothetical protein): involved in, IDA PMID:26100878
- PA0911 (hypothetical protein): involved in, IDA PMID:26100878
- uvrA (excinuclease ABC subunit A): involved in, IBA; IEA

Genes annotated directly: involved in, IEA (8):
- PA2150 (non-homologous end joining protein Ku)
- uvrC (excinuclease ABC subunit C)
- recA (recombinase A)
- lexA (LexA repressor)
- ruvC (crossover junction endodeoxyribonuclease RuvC)
- PA4634 (hypothetical protein)
- ruvA (Holliday junction ATP-dependent DNA helicase RuvA)
- recF (DNA replication and repair protein RecF)

Genes annotated directly: involved in, IBA (10):
- htpG (chaperone protein HtpG)
- PA1068 (heat shock protein)
- PA1746 (hypothetical protein)
- PA3446 (NAD(P)H-dependent FMN reductase)
- PA4172 (nuclease)
- PA4359 (ferrous iron transporter A)
- PA4495 (hypothetical protein)
- PA4515 (hydroxylase)
- recD (exodeoxyribonuclease V subunit alpha)
- xthA (exonuclease III)

Further genes annotated to more specific terms (75):
- ada (O6-methylguanine-DNA methyltransferase)
- alkA (DNA-3-methyladenine glycosidase II)
- crc (catabolite repression control protein)
- dinB (DNA polymerase IV)
- dnaQ (DNA polymerase III subunit epsilon)
- ligA
- mfd (transcription-repair coupling factor)
- mutL (DNA mismatch repair protein)
- mutM (formamidopyrimidine-DNA glycosylase)
- mutS (DNA mismatch repair protein MutS)
- mutY (A/G-specific adenine glycosylase)
- nth (endonuclease III)
- ogt (methylated-DNA--protein-cysteine methyltransferase)
- PA0329 (hypothetical protein)
- PA0591 (protein ApaG)
- PA0608 (phosphoglycolate phosphatase)
- PA0669 (error-prone DNA polymerase)
- PA0670 (hypothetical protein)
- PA0671 (hypothetical protein)
- PA0716 (hypothetical protein)
- PA0787 (hypothetical protein)
- PA1045 (ATP-dependent DNA helicase DinG)
- PA1135 (molecular chaperone Hsp31/glyoxalase)
- PA1193 (hypothetical protein)
- PA1372 (hypothetical protein)
- PA1405 (helicase)
- PA1766 (hypothetical protein)
- PA1865 (Fanconi-associated nuclease)
- PA2138 (multifunctional non-homologous end joining protein LigD)
- PA2613 (recombination factor protein RarA)
- PA2803 (hypothetical protein)
- PA2844 (hypothetical protein)
- PA2974 (hydrolase)
- PA3008 (cell division inhibitor SulA)
- PA3019 (ABC transporter ATP-binding protein)
- PA3140 (hypothetical protein)
- PA3172 (phosphoglycolate phosphatase)
- PA3306 (hypothetical protein)
- PA3596 (methylated-DNA--protein-cysteine methyltransferase)
- PA3616 (recombination regulator RecX)
- PA4010 (3-methyladenine DNA glycosylase)
- PA4171 (protease)
- PA4282 (exonuclease)
- PA4336 (hypothetical protein)
- PA4392 (hypothetical protein)
- PA4400 (hypothetical protein)
- PA4583 (hypothetical protein)
- PA5177 (hydrolase)
- pfpI (protease PfpI)
- phnX (phosphonoacetaldehyde hydrolase)
- phr (deoxyribodipyrimidine photolyase)
- polA (DNA polymerase I)
- polB (DNA polymerase II)
- priA (primosome assembly protein PriA)
- radA (DNA repair protein RadA)
- recB (exodeoxyribonuclease V subunit beta)
- recC (exodeoxyribonuclease V subunit gamma)
- recG (ATP-dependent DNA helicase RecG)
- recJ (single-stranded-DNA-specific exonuclease RecJ)
- recN (DNA repair protein RecN)
- recO (DNA repair protein RecO)
- recQ (ATP-dependent DNA helicase RecQ)
- recR (recombination protein RecR)
- rep (ATP-dependent DNA helicase Rep)
- rimK (ribosomal protein S6 modification protein)
- rnhB (ribonuclease HII)
- rnt (ribonuclease T)
- ruvB (Holliday junction ATP-dependent DNA helicase RuvB)
- sbcB (exonuclease I)
- sbcD (exonuclease SbcD)
- ssb (single-stranded DNA-binding protein)
- tag (DNA-3-methyladenine glycosidase I)
- ung (uracil-DNA glycosylase)
- uvrB (excinuclease ABC subunit B)
- uvrD (DNA-dependent helicase II)

Identifier: GO:0006974
Synonyms: cellular DNA damage response; cellular response to DNA damage stimulus; response to genotoxic stress
Parent terms: is a cellular response to stress
Child terms with annotated genes: DNA repair (83); DNA damage tolerance (2); SOS response (19)
